Gene list: Response to Endoplasmic Reticulum Stress (GO:0034976)
Species: Homo sapiens
Database: Enrichr library GO Biological Process 2026
Set type: genes annotated to a Gene Ontology biological process
Resource: http://www.geneontology.org/

Genes (132):
- PIK3R2 (phosphoinositide-3-kinase regulatory subunit 2)
- DNAJC10 (DnaJ heat shock protein family (Hsp40) member C10)
- NCK1 (NCK adaptor protein 1)
- TMTC4 (transmembrane O-mannosyltransferase targeting cadherins 4)
- EIF2S1 (eukaryotic translation initiation factor 2 subunit alpha)
- RHBDD2 (rhomboid domain containing 2)
- XBP1 (X-box binding protein 1)
- BBC3 (BCL2 binding component 3)
- UFC1 (ubiquitin-fold modifier conjugating enzyme 1)
- FICD (FIC domain protein adenylyltransferase)
- VAPB (VAMP associated protein B and C)
- NIBAN1 (niban apoptosis regulator 1)
- TBL2 (transducin beta like 2)
- ATG10 (autophagy related 10)
- TRAF2 (TNF receptor associated factor 2)
- CHAC1 (ChaC glutathione specific gamma-glutamylcyclotransferase 1)
- HERPUD2 (HERPUD family member 2)
- RNF186 (ring finger protein 186)
- PIK3R1 (phosphoinositide-3-kinase regulatory subunit 1)
- RNF7 (ring finger protein 7)
- PDIA4 (protein disulfide isomerase family A member 4)
- CEBPB (CCAAT enhancer binding protein beta)
- DDIT3 (DNA damage inducible transcript 3)
- DAB2IP (DAB2 interacting protein)
- ERO1A (endoplasmic reticulum oxidoreductase 1 alpha)
- EDEM3 (ER degradation enhancing alpha-mannosidase like protein 3)
- CTH (cystathionine gamma-lyase)
- PDIA3 (protein disulfide isomerase family A member 3)
- DDRGK1 (DDRGK domain containing 1)
- CFTR (CF transmembrane conductance regulator)
- ALOX15 (arachidonate 15-lipoxygenase)
- TMEM33 (transmembrane protein 33)
- PPP1R15A (protein phosphatase 1 regulatory subunit 15A)
- BHLHA15 (basic helix-loop-helix family member a15)
- YOD1 (YOD1 deubiquitinase)
- HSP90B1 (heat shock protein 90 beta family member 1)
- LOC122513141
- MBTPS2 (membrane bound transcription factor peptidase, site 2)
- UFM1 (ubiquitin fold modifier 1)
- BAG6 (BAG cochaperone 6)
- PRKN (parkin RBR E3 ubiquitin protein ligase)
- JUN (Jun proto-oncogene, AP-1 transcription factor subunit)
- AGR2 (anterior gradient 2, protein disulphide isomerase family member)
- ATF6 (activating transcription factor 6)
- AMFR (autocrine motility factor receptor)
- UBA5 (ubiquitin like modifier activating enzyme 5)
- BCL2 (BCL2 apoptosis regulator)
- CREB3L2 (cAMP responsive element binding protein 3 like 2)
- EDEM2 (ER degradation enhancing alpha-mannosidase like protein 2)
- THBS4 (thrombospondin 4)
- PTPN1 (protein tyrosine phosphatase non-receptor type 1)
- PIAS2 (protein inhibitor of activated STAT 2)
- AIFM1 (apoptosis inducing factor mitochondria associated 1)
- TMTC3 (transmembrane O-mannosyltransferase targeting cadherins 3)
- ATF4 (activating transcription factor 4)
- ANKS4B (ankyrin repeat and sterile alpha motif domain containing 4B)
- WFS1 (wolframin ER transmembrane glycoprotein)
- BAX (BCL2 associated X, apoptosis regulator)
- PPP1R15B (protein phosphatase 1 regulatory subunit 15B)
- DNAJB9 (DnaJ heat shock protein family (Hsp40) member B9)
- PDIA2 (protein disulfide isomerase family A member 2)
- TMCO1 (transmembrane and coiled-coil domains 1)
- ATF6B (activating transcription factor 6 beta)
- MAP3K5 (mitogen-activated protein kinase kinase kinase 5)
- ERN1 (endoplasmic reticulum to nucleus signaling 1)
- RASGRF2 (Ras protein specific guanine nucleotide releasing factor 2)
- USP19 (ubiquitin specific peptidase 19)
- TNFRSF10B (TNF receptor superfamily member 10b)
- THBS1 (thrombospondin 1)
- PDIA6 (protein disulfide isomerase family A member 6)
- HSPA5 (heat shock protein family A (Hsp70) member 5)
- CREB3L3 (cAMP responsive element binding protein 3 like 3)
- GORASP2 (golgi reassembly stacking protein 2)
- CREB3L1 (cAMP responsive element binding protein 3 like 1)
- TMBIM4 (transmembrane BAX inhibitor motif containing 4)
- TTC23L (tetratricopeptide repeat domain 23 like)
- DERL1 (derlin 1)
- ERP44 (endoplasmic reticulum protein 44)
- P4HB (prolyl 4-hydroxylase subunit beta)
- CREB3 (cAMP responsive element binding protein 3)
- ATP2A2 (ATPase sarcoplasmic/endoplasmic reticulum Ca2+ transporting 2)
- QRICH1 (glutamine rich 1)
- TMEM238L (transmembrane protein 238 like)
- CXCL8 (C-X-C motif chemokine ligand 8)
- TRIB3 (tribbles pseudokinase 3)
- DERL3 (derlin 3)
- SERP1 (stress associated endoplasmic reticulum protein 1)
- PARP8 (poly(ADP-ribose) polymerase family member 8)
- CDK5RAP3 (CDK5 regulatory subunit associated protein 3)
- ASB11 (ankyrin repeat and SOCS box containing 11)
- TMEM117 (transmembrane protein 117)
- SEC16A (SEC16 homolog A, endoplasmic reticulum export factor)
- BRSK2 (BR serine/threonine kinase 2)
- SELENOK (selenoprotein K)
- RNF183 (ring finger protein 183)
- TP53 (tumor protein p53)
- PARP6 (poly(ADP-ribose) polymerase family member 6)
- CASP4 (caspase 4)
- TMEM259 (transmembrane protein 259)
- SCAMP5 (secretory carrier membrane protein 5)
- BCL2L11 (BCL2 like 11)
- ATF3 (activating transcription factor 3)
- NFE2L2 (NFE2 like bZIP transcription factor 2)
- ERN2 (endoplasmic reticulum to nucleus signaling 2)
- DERL2 (derlin 2)
- BAK1 (BCL2 antagonist/killer 1)
- ERP27 (endoplasmic reticulum protein 27)
- GSK3B (glycogen synthase kinase 3 beta)
- RASGRF1 (Ras protein specific guanine nucleotide releasing factor 1)
- ATP2A3 (ATPase sarcoplasmic/endoplasmic reticulum Ca2+ transporting 3)
- MBTPS1 (membrane bound transcription factor peptidase, site 1)
- SGF29 (SAGA complex associated factor 29)
- PARP16 (poly(ADP-ribose) polymerase family member 16)
- SIRT1 (sirtuin 1)
- BCAP31 (B cell receptor associated protein 31)
- HSPA1A (heat shock protein family A (Hsp70) member 1A)
- VCP (valosin containing protein)
- SERP2 (stress associated endoplasmic reticulum protein family member 2)
- UFL1 (UFM1 specific ligase 1)
- SELENOS (selenoprotein S)
- TMX1 (thioredoxin related transmembrane protein 1)
- UBQLN1 (ubiquilin 1)
- HERPUD1 (homocysteine inducible ER protein with ubiquitin like domain 1)
- EIF2AK3 (eukaryotic translation initiation factor 2 alpha kinase 3)
- HYOU1 (hypoxia up-regulated 1)
- ATP2A1 (ATPase sarcoplasmic/endoplasmic reticulum Ca2+ transporting 1)
- OS9 (OS9 endoplasmic reticulum lectin)
- CREBRF (CREB3 regulatory factor)
- TMEM258 (transmembrane protein 258)
- EIF2B5 (eukaryotic translation initiation factor 2B subunit epsilon)
- ITPR1 (inositol 1,4,5-trisphosphate receptor type 1)
- ERMP1 (endoplasmic reticulum metallopeptidase 1)
